Organism: Homo sapiens
Source: Harmonizome dataset CTD Gene-Chemical Interactions
Set type: chemical
Association: gene-chemical associations by manual literature curation
Measurement: association by literature curation

Genes (8):
- CALCA (calcitonin related polypeptide alpha)
- MAPK1 (mitogen-activated protein kinase 1)
- MAPK3 (mitogen-activated protein kinase 3)
- MUC5B (mucin 5B, oligomeric mucus/gel-forming)
- PPP3CA (protein phosphatase 3 catalytic subunit alpha)
- PROKR1 (prokineticin receptor 1)
- TRPA1 (transient receptor potential cation channel subfamily A member 1)
- TRPV1 (transient receptor potential cation channel subfamily V member 1)

Gene list: mustard oil
Link: http://ctdbase.org/detail.go?type=chem&acc=C027793
